Disease: Juvenile astrocytoma
Species: Homo sapiens
Database: DisGeNET, all sources
UMLS: C1321865
Class: Neoplastic Process

Score below 0.1, mostly text-mined (17):
TP53, AKT1, AKT2, PTK2B, GFAP, IDH1, IDH2, LGALS3, MMP2, MMP14, MMP15, MMP16, ENPP1, PTK2, PROM1, NES, CHST15
